MP_PRESPHENOID_BONE_HYPOPLASIA
Mus musculus, MSigDB 2026.2.Mm, Mammalian Phenotype Ontology

decrease in the number of normal cells in normal arrangement in the presphenoid bone, typically resulting in decreased size

Exact source: MP:0004450

Members (8):
- Alx1 (ALX homeobox 1)
- Arl6 (ADP-ribosylation factor-like 6)
- Chrd (chordin)
- Gsc (goosecoid homeobox)
- Memo1 (mediator of cell motility 1)
- Mks1 (MKS transition zone complex subunit 1)
- Mn1 (Mn1 proto-oncogene, transcriptional regulator)
- Vax1 (ventral anterior homeobox 1)
